CID 94381
Homo sapiens, DGIdb

Targets (11):
- ATAD5 (ATPase family AAA domain containing 5): DTC
- ATM (ATM serine/threonine kinase): DTC
- CACNA1H (calcium voltage-gated channel subunit alpha1 H): DTC
- GMNN (geminin DNA replication inhibitor): DTC
- HBB (hemoglobin subunit beta): DTC
- HTT (huntingtin): DTC
- NPC1 (NPC intracellular cholesterol transporter 1): DTC
- PLK1 (polo like kinase 1): DTC
- PTK2B (protein tyrosine kinase 2 beta): DTC
- RAB9A (RAB9A, member RAS oncogene family): DTC
- TP53 (tumor protein p53): DTC
